# positive regulation of type II interferon production

Organism: Canis lupus familiaris
Source: Gene Ontology annotations
Aspect: biological process
Evidence codes: IBA biological aspect of ancestor; IDA direct assay; IEA electronic annotation; ISS sequence or structural similarity

Any process that activates or increases the frequency, rate, or extent of interferon-gamma production. Interferon-gamma is also known as type II interferon.

Genes annotated directly (6):
- HSPD1 (heat shock protein family D (Hsp60) member 1): involved in, IBA
- IL18 (interleukin 18): involved in, IDA PMID:10048765; IEA; ISS
- IL18R1 (interleukin 18 receptor 1): involved in, IBA; IEA
- IL1B (interleukin 1 beta): involved in, IEA; ISS
- TLR9 (toll like receptor 9): involved in, IEA; ISS
- ZP3 (zona pellucida glycoprotein 3): involved in, IEA; ISS

Genes annotated directly: involved in, IEA (26):
- HAVCR2 (hepatitis A virus cellular receptor 2)
- ZFPM1 (zinc finger protein, FOG family member 1)
- CCR2 (C-C motif chemokine receptor 2)
- TLR8 (toll like receptor 8)
- IL27 (interleukin 27)
- FZD5 (frizzled class receptor 5)
- IL12A (interleukin 12A)
- ISG15 (ISG15 ubiquitin like modifier)
- SLAMF1 (signaling lymphocytic activation molecule family member 1)
- IL23R (interleukin 23 receptor)
- IL12RB1 (interleukin 12 receptor subunit beta 1)
- F2RL1 (F2R like trypsin receptor 1)
- CD2 (CD2 molecule)
- CEBPG (CCAAT enhancer binding protein gamma)
- TLR4 (toll like receptor 4)
- ISL1 (ISL LIM homeobox 1)
- PYCARD (PYD and CARD domain containing)
- IL12B (interleukin 12B)
- IL23A (interleukin 23 subunit alpha)
- IL12RB2 (interleukin 12 receptor subunit beta 2)
- WNT5A (Wnt family member 5A)
- TLR3 (toll like receptor 3)
- CRTAM (cytotoxic and regulatory T cell molecule)
- FADD (Fas associated via death domain)
- TXK (TXK tyrosine kinase)
- A0A8I3Q4C9

Identifier: GO:0032729
Synonyms: positive regulation of interferon-gamma production; up regulation of interferon-gamma production; up-regulation of interferon-gamma production; upregulation of interferon-gamma production
Parent terms: is a positive regulation of cytokine production; is a regulation of type II interferon production
Regulates: positively regulates type II interferon production
